Factor: ZNF766 (zinc finger protein 766)
Species: Homo sapiens
Database: GTRD 20.06
Method: at least one ChIP-seq meta-cluster of the factor in the promoter, -1000 to +100 bp from the transcription start site

Bound genes (1360):
IPO8, UBE2E2-DT, SPTAN1, ILF3, AL358790.1, ERMAP, EFNA3, BMERB1, MYCL, LOC93429, RAB1A, RBM14, TMEM181, AL392086.1, CSRP1, AC022509.4, MAML3, SMIM13, ENSG00000280417, DRC12, CALCOCO1, NORAD, WNK1, AC137630.3, EHD1,
GLB1L2, TMEM115, B4GAT1, ENSG00000225138, EML6, VPS50, ZNF444, EOGT, ATP6V0A1, AC006238.1, DNAJB2, AKR1C1, TM7SF3, TOE1, RAD9B, SCRT1, ERI3, BCAT1, GNL3L, LYPLA1, PRKAG1, RNF167, TXNDC15, ARHGEF12, CENPV,
LOC101927702, LINC02412, TFPT, YEATS2, UROS, LINC01732, ENSG00000163156, AC123595.2, MMS19, MIDN, RYK, H6PD, DGAT1, ENSG00000279306, TBC1D8B, SNORD3J, LUC7L, BOD1, AC133550.3, GUSB, GAPVD1, ENSG00000236153, AC127002.2, AC100830.2, FAM193A,
SHARPIN, ENSG00000279362, ZNF37A, OTUD4, GRK3-AS1, FLJ46284, GCSAML, TMED1, SULT1A2, ENSG00000258082, BATF, PGM2L1, CITED2, TTC1, ALG6, SAMD11, LINC-PINT, NFASC, ZSWIM9, PIPOX, TM2D2, TXNDC2, DMBX1, THAP4, ZFYVE1,
ENSG00000273154, ING3, EPB41L5, MEF2C, ENSG00000224897, SVOP, PLSCR2, SH2B1, NUCB1, XIST, WBP1, B9D2, RANGAP1, TK2, RNFT2, MRGBP, CRYM, LINC02476, CACNA1D, AAMP, SNX10, PTP4A3, ZNF529, KCNAB1, RALGPS2,
ANXA2, CFAP107, PXT1, GTF2I, CSRP1-AS1, CRTC2, LINC01816, MOSPD1, TMBIM1, OTUD6B-AS1, ENSG00000269961, ASB8, GTPBP2, PHF13, SETD5, B4GALT2, YAP1, PXN, MAD1L1, SCAT2, VAMP7, ENSG00000278962, SHOC1, DEDD, AC068473.5,
PCK1, FAM168B, AL359643.2, AL355810.1, HTR5A, CLEC16A, CPLX3, NR1H3, ENSG00000231747, AP2M1, PTAR1, TRIM29, LINC01898, ACTR3B, POLDIP3, TRMT5, EPC2, MRPL24, ZNF221, STK25, LINC02683, ORMDL3, TMEM59, EPC1, TBC1D4,
RCHY1, ZNF432, TM9SF4, DNAJA3, CPSF1, RAB29, MYO9A, PCSK6, CHD7, GPKOW, YIF1B, MPZL3, TFR2, ENSG00000273734, P2RX6, FGF13, NOP14, GLRA1, ZFYVE19, ZNF345, LOC102723305, HSPH1, ADORA3, EPC1-AS1, TRAPPC10,
MEF2C-AS1, PISD, CUTC, STRN3, GTF2IRD1, C11orf21, ZNF350, PEMT, LOC105375523, MATN1, ENSG00000224063, CHCHD2, ENSG00000266904, FN3K, APOO, IBA57, NFE2, DLGAP1-AS6, CTSB, RBBP4, ATG4B, S100A11, BTN3A2, SLC39A11, C19orf44,
MICOS13, CCDC137P1, KAT7, LINC00656, SLMAP, SMAP1, ENSG00000257488, AC023509.3, SYNCRIP, ZNF225-AS1, LOC107984948, STC2, KPTN, SIGLEC6, STAT5B, DUS3L, ANKRD65, MYB, UBA5, ENSG00000279590, ENSG00000280247, IL1RN, CASS4, CORO1A, WARS1,
CAST, CHMP4B, PLA2G6, IL23A, NKAIN1, XYLT2, ALMS1, PAFAH2, NICN1, DNHD1, NUDT13, DCK, NSMCE1-DT, NRDE2, DUSP10, SFSWAP, KCTD20, PABPN1, IFI27, CCAR1, ZC3H11A, AC019349.1, IFT38, MITF, ENSG00000259560,
LINC01300, UBE2E3, LHFPL4, AC005154.3, STAU1, SNHG32, RERE, RNU4-18P, TMC5-AS1, TNFAIP1, TSLIG1, WDR87, MYOM3, MACC1, LOC124900316, LIFR-AS1, UBR3, TMEM14B, RNU6-218P, AP2A2, SOX6, TRIM69, VARS2, ZNF776, AC004917.1,
SEC11C, ENSG00000280340, ENSG00000223393, MLLT10, OSBP2, KRT73-AS1, RSRC2, DDX17, AP1S2, UBE3C, MIDEAS, WDR1, CYB5R4, DNM1L, ERH, NPEPPSP1, KLHL21, TBX6, LRRN4, AIM2, N4BP2L2, AC010983.1, C2CD2L, ZNF230-DT, ABCA15P,
DIP2A, DYNC1I2, CSNK2B, HIKESHI, RNF149, SLC9A3-OT1, AC009509.2, WDPCP, XKR9, LACTB2, MINDY2, FAM117A, ZCCHC8, ZNF140, FBXO15, GFER, ZNF674-AS1, CYB5D1, ENSG00000180172, TMCC2, ERP44, ZC3H7A, SRD5A3-AS1, GALNT7, ZFP91,
ENSG00000224358, ENSG00000181222, XPO6, INVS, USP31, IL23R, ENSG00000279565, GDAP1, ENSG00000227245, CRADD, IQCH-AS1, HLCS-AS1, ENSG00000169084, ENSG00000263917, ZDHHC5, SLC38A2-AS1, NUP43, TRIR, CCDC174, PPP1R12C, SLC48A1, DHRS3, CTTNBP2, ENSG00000223725, ZNF223,
TANC1, TRAM2-AS1, ZNF81, DYNC2I2, C1orf174, MTSS1, ENSG00000253887, NAGLU, AC090844.2, ENSG00000237352, REDIC1, TCERG1, CCDC163, LLGL2, GPER1, SACK1A, LINC03023, AP001267.4, ZFP37, AC091614.1, ENSG00000261575, LOC100422188, MAN2A2, KANSL3, AC022182.1,
ZMYND8, SMARCAD1-DT, METTL3, CSRNP2, SPRING1, CDK5, PROSER2, ZBTB17, IFT20, ANKRD12, MAF1, HSD11B1L, DENND1A, NFE2L1, ENSG00000250222, ENSG00000231471, DIAPH1-AS1, PODXL2, RBBP5, ZNF337, AFAP1-AS1, MIR5696, SYNGR1, TSNAXIP1, NFKBIB,
KCTD10, CCDC124, CA1, FAF2, GP6, ENSG00000267750, ATF7IP2, MAG, ENSG00000249333, SDSL, ENSG00000228626, SBK1, PPP1R15A, STK40, CHAC1, TFAP2A, CCP110, ECHDC2, AKIRIN2, COMMD3, FCRLA, UBR2, DUSP28, C1orf74, BORCS7,
ENSG00000233480, AC011468.5, NEDD4, MALSU1, DUSP4, PPIL6, ZNF84, SLK, ATP2B4, ACVR1B, CD80, SELENOH, SCRIB, HECTD2, RAB7A, SHLD2, NEIL3, IFTAP, SQOR, TMEM69, LINC01586, HTR1A, ZNF217, CCDC12, NTAN1,
TRPM7, PPP1R12B, PRPSAP1, GMFG, KLHDC8B, FOXP1, MUTYH, KNSTRN, ACTG1, RALBP1, AC114489.1, GATB, ENSG00000197536, SLC25A12, MIR1183, AC012065.1, ENSG00000250129, ENSG00000228737, CLTC, PDE6D, MAK16, ZNF56P, RIN3, SFXN1, H4C8,
SFMBT1, SETMAR, TH2LCRR, NIFKP7, PRPF31, RPLP2P4, DHX40, SMARCAD1, SNHG11, SMPD3, CABIN1, LOC105379327, APAF1, IFT25, VTN, ENSG00000269307, STAU2, SLC39A9, GSPT1, PTPRN, ELOC, NRSN2-AS1, WDR24, C17orf58, TSC22D1,
COPS7B, AC020910.5, B3GNT8, LOC105372480, PEX26, CDCA3, GRAMD4, LINC02363, AHSA2P, TCEANC2, ZBED6, ASNSD1, LUCAT1, KBTBD6-DT, MAD2L1BP, IMPDH2, TTC13, VTRNA1-3, THRAP3, CCR7, PCGF5, RPS3P7, ENSG00000144785, PRMT3, EXOC6,
MPND, ATP5PF, RN7SL519P, PLEKHF2, NDUFAB1, GGPS1, CD53, DNAJC17, ATXN7L3, TMCO1, SCAF1, PKD1L2, ADIPOR1, AC025048.1, TSSC4, CFL1, SKIL, GATAD2A, AL590385.1, MLH3, ZFC3H1, CFAP99, TUFT1, ZNF615, CALB1,
RPS13, KIF2C, NAA38, IL2RB, B3GNT5, TRMT44, ZNF37BP, SIPA1L3, SERBP1, AC001226.1, CCT8, MIR3124, GDPD5, ARPP19, LOC101927018, FKBP8, PTPRVP, KHDC4, FOXA3, TTBK1, ASAP3, PTK2, CHD4, OTUD6B, GPR158,
CENPF, LINC01602, ACTB, ZNF529-AS1, NUTF2, ERVK3-1, MKKS, ENSG00000275515, TBC1D17, DUX4L27, CCDC137, BANCR, VILL, LSM10, LRRC41, USP48, LYL1, ZNF268, AKT1S1, AMN1, CBX7, KBTBD7, AC074286.1, BANP, ENSG00000213888,
ARL6IP5, ACTR1A, KRTAP2-4, ZMYM4, TMEM160, LINC03046, DGCR8, TENT2, SBDSP1, MAP4K3-DT, USP20, UBL4A, BTNL9, CTDP1, BCKDK, CCDC88A, SLC38A2, C3orf86P, RN7SL371P, C1orf159, BIRC5, NOSIP, PTBP3, LYSMD1, AC026803.2,
PRKACA, NOP53, PACSIN2, TULP2, AC074029.3, ZNF644, SYMPK, KDM7A, GAB2, AC131934.1, IKZF2, NUCB1-AS1, AL008729.2, EED, ENSG00000198948, CLDN14-AS1, CDYL, PDE4A, IBA57-DT, AC139493.2, TMCC1-DT, SLC45A4, TACR2, ARL4A, SEC61A1,
ENSG00000263020, PRR13, BFSP2-AS1, FCSK, ARMH4, CXCR3, COX15, LPXN, RO60, SNAP25-AS1, ADAMTSL4, NR1I2, ACP2, ATG10, CREM, STXBP5-AS1, AL080313.1, AL033504.1, HTRA2, CLPB, SAMD9L, ROPN1L, GFPT2, KRABD3, TP53BP2,
RPIA, CHIC2, PPP6R1, AC084871.1, NUDCD1, VTRNA1-1, FBXL19, HEMGN, ENSG00000226783, FAM13A, KRT18P67, MRFAP1, TCEA2, TMPRSS12, KMT2B, LOC101929270, TCTA, LNCATV, TTLL4, SLC35B4, GIRGL, ASXL2, ENSG00000257379, ACTL6B, ENSG00000279859,
AC009320.1, AC068205.2, UBE2E2, STXBP5, TTC33, WBP2, PCSK6-AS1, TFEB, GPRC5C, POR, NAPEPLD, ESCO2, TBL1X, ENSG00000266933, SYNJ1, ENSG00000266959, LOC105373418, SNX5, MIF4GD-DT, PRR14, IL1R1, SNX19, AC099811.5, ENSG00000229947, PSMA1,
RGS20, MELK, NEAT1, SH3GL1, DMD, ZRANB2-DT, CLSTN1, AC098679.1, RANBP10, ZNF227, ZNF585A, RPS4XP16, NPEPPS, THADA, FBXL16, WDR81, TNPO2, SLC44A1, AC005381.1, GRK3, AC091917.2, FASN, RIC8B, GNB1-DT, UPF1,
CNPY2, MPI, TMTC3, CEP192P1, AL133467.2, GPT2, LARP1, PI16, MAPK8IP1, RXRA, AMMECR1, USP32, ENSG00000258655, ENSG00000202360, BUB3, PPM1A, CPLX2, RPLP0P2, ACTR3, TSSK3, ENSG00000259899, PEX14, CCDC90B, MIF4GD, UBXN4,
GPR146, CCDC71, PTPRU, TSPAN7, ZNF84-DT, MAPK8IP2, UBXN2A, ENSG00000273257, PACS2, POLR3H, SLC16A1, WARS2-AS1, GPN3, FAM124B, FZD3, OPLAH, PSMA3-AS1, PPFIA4, CAMP, ENSG00000253930, PROZ, RAB27B, UBAC1, AHCYL2, GNG4,
VDAC2, CP, MARCHF4, CARD8-AS1, DUS1L, ADAM9, MAP4K3, INTS6-AS1, RNU6-169P, GFUS, RNY3P11, SUMO3, CNOT1, DFFA, GPR19, UNC13A, KIAA1143, FYB1, MIER1, LTA4H, ZNF331, KRTAP10-4, HM13, ANKDD1B, NDUFB2,
RCAN1, AL731577.2, RN7SKP192, LINC01962, ARID4A, HMBS, WWP1, TPD52L1, CCDC92B, PRRT2, RPL36, DCTN2, CPOX, DESI1, PPP1R13L, TYW2, DOK2, ZNF586, CYB561D2, MTCP1, AC011473.1, GAREM2, ZNF436, UQCRH, LARS1,
USF1, FBXO17, FBXL17, RNU1-108P, ABCF3, SMPD2, BTRC, SH3BP5L, ARID4B, ZGPAT, WSB1, OAZ1, CHCHD1, MRTFA, LMNB2, CPNE2, LINC00504, C15orf61, MANEALP1, MINDY2-DT, RPS27, MDH1, ENSG00000237947, PLAU, OGDHL,
MR1, MIR4729, SLC14A1, ENSG00000254979, ENSG00000235945, SMARCA4, ENSG00000213204, CELF6, TRIM67, MGAT1, AL672277.1, FYCO1, CDC73, S100P, ADGRB3, CIC, IFRD1, COX7C, FAM222A, EPB42, ENSG00000223782, ILF3-DT, FASTKD1, VRK1, LOC105379311,
SAE1, ZNF862, AL365436.2, PTCD3, WDR46, G3BP2, COMMD3-BMI1, AC103952.1, QRICH1, AL592431.2, LINC01433, NPL, CPED1, SLC2A4RG, ATXN7, RPS10-NUDT3, NFKBIA, IFRD2, AC083806.3, VOPP1, PRR5, PRKCSH, TARBP2, AC078850.2, LAMTOR2,
C2orf92, YJU2, ZNF225, LNX1, GTF2H4, ENSG00000254732, AC135012.2, FARSA, SYT3, ENSG00000223475, IRF2BP2, LRIF1, VMP1, PAPSS1, TRIT1, IGF1R, PDCD10, ENSG00000213509, LOC124903670, NUP205, ODAD3, SAP30-DT, S100Z, COX7A2L, KCTD21,
LOC105375781, ENSG00000235189, AL109945.1, ZNF436-AS1, ENSG00000201533, DYDC2, DNALI1, LINC02777, ZNF484, ENSG00000259003, LASP1, SAP30, RPAP1, ARFRP1, KDM7A-DT, ALDH5A1, GPAT4, RN7SL824P, COX6CP5, STMN3, PGBD5, TMCC1, LCORL, SRCIN1, PRKCA,
ENSG00000269580, PTMA, MPP2, LIG1, RMC1, PPRC1, PFDN6, GPANK1, TOMM40L, UPF3A, GNB1, CLIC2, GRM1, NOXO1, LOC105374593, ENSG00000279663, ZNF32, ARHGAP25, ARV1, ZNF614, BICD2, RPL7P25, CBFA2T3, HNRNPH3, UBQLN4,
SRGAP3, PFDN1P2, TSSC2, HMG20A, AC016027.1, AREG, SNORD48, KCNIP2, RNF145, KCNB1, RNU4-73P, AL136141.1, MIR7-3, SCAMP4, IL18RAP, LHFPL5, SFT2D2, C19orf38, Y_RNA, HSD17B11, LINC01169, PDE4C, ZNF821, SOX12, RALGDS,
HSPA13, MUS81, MIR4766, RHOBTB3, KBTBD6, HAUS6, ERVE-5, USP6NL, AC013356.2, AKR1E2, AC010336.2, UNC45A, CALR3, PANK4, RAB6A, RPRD1B, ENSG00000270711, MYO5B, CCZ1P1, ENSG00000270299, RELN, NF2, PHF12, MEIS2, AC084782.1,
ENSG00000272459, SMAD3, PATZ1, BMAL1, ENOX2, PAAF1, FAM193B, TMTC1, NFIX, CHFR, ATG4C, NOS3, NPPB, FHL2, NEK6, CLIC1, LOC105374943, AKAP8, SLX4IP, ENSG00000280893, BARHL1, PDCD2, UBE2Q2, ARRDC3, HERC1,
SCG3, AP3B2, ENY2, ENSG00000237525, RBM25, PNKD, AC010654.1, FLYWCH1, PACS1, PDE3B, UBE2V1P4, AC127496.5, APOL3, VLDLR-AS1, AQP8, ENSG00000226912, CISH, SCGN, VPS72, STPG1, TMEM11, DST, EVL, STMP1, UCA1,
NSMAF, RABGAP1L, CENPT, TAL1, MGME1, MIR7-3HG, IGF1, RIMKLB, POLR1G, CHCHD2P1, MIAT, SENP8, THAP2, RCBTB2, REXO2, ANTXR2, ATP13A1, RPGRIP1L, ZSCAN22, HBD, YIPF6, CPE, EYA3, ST3GAL2, TMEM70,
TPGS1, ENSG00000279988, IGFL2-AS1, ZNF649, MARCHF2, NUP54, MED15, LEMD2, SDE2, SNHG5, AC002310.2, SIRT2, ARPC1A, USP35, INTS6, ENSG00000233695, SLC25A11, VPS29, ENSG00000283142, UTP11, VPS35L, WDR25, SLC26A4, ENSG00000224322, LYN,
IKBIP, CTDSPL2, MANBAL, USF2, OR4K17, RPL23AP77, TMEM245, B4GAT1-DT, EVI2B, SPINK4, RNA5SP60, TRIM5, C11orf58, HHATL, ENSG00000250247, EPS15-AS1, ALB, ENSG00000197943, EIF4H, SLC4A2, ZNF175, C10orf95-AS1, IKBKB-DT, KLK2, STAG2,
IFT140, UCP2, THUMPD2, AUP1, SERPINI1, PHB1, PGP, LOC105372738, TMIGD3, MIR548AL, SH2D6, GPBP1, PEAK1, MIR378F, LIFR, CEP290, ZNF674, NPRL2, TNS1, CDH23, ENSG00000124224, MADCAM1, ZNF230, SPEN, ARHGAP5,
GRIK1-AS3, SNAPIN, PMFBP1, POM121, AC012506.2, ENSG00000261471, RNU12, NUMA1, GNB4, TMEM145, ADAT3, LOC124904890, AMOTL1, ENSG00000235782, AL355994.3, SLC38A6, HGD, MIR4435-1, KIF15, RPS10, EML2, SEC24C, ENSG00000235021, DOLPP1, CDK8,
MAT2A, CAPG, LEPROTL1, TUBA3FP, TPH2, HEPH, LINC01287, ENSG00000266929, ZNF341-AS1, RHOA, VAPA, NAPA, STRIP1, TIMM21, EFCAB10, TSC22D2, ART3, ENSG00000253981, PTBP1, ANKMY1, MAX, CRAMP1, RNF187, ZNF181, GLUD1,
AP2S1, LINC03126, OXSR1, ENSG00000261304, ENSG00000227706, GFOD1, LINC02772, LAMA4, CLCN3, Z93241.1, ZDHHC18, CHRNB1, UBE2O, ENSG00000255073, KLC1, PNPLA6, DGAT2, ENSG00000230910, ENSG00000259595, DIAPH1, AIG1, TCAM1P, SOCS2, C10orf53, OTUD7A,
ENSG00000255136, SCG2, FNBP1, PADI4, ENSG00000283189, TMEM11-DT, TJP3, ANKS6, PA2G4, APBB1, ZNF688, GRK4, CAP1, ZNF415, SLC39A3, ENSG00000255234, TAFA2, FBXL3, AKTIP, ZFYVE28, DDX23, SSH1, IMPACT, NDUFV2-AS1, RPP40,
GPBP1L1, NEUROD4, PDS5B, MIR4435-2, ENSG00000269388, AP006287.2, RABGAP1L-DT, CEP164, EHMT2, MMACHC, TIAL1, TOR1A, AKAIN1, CARMIL2, BABAM1, RUNDC3A, TNC, FTO, SUMO2, AC134043.2, ENSG00000243280, PAGE5, SZRD1, AHCTF1, PCBP1-AS1,
ENSG00000232603, ENSG00000267001, C2, ZNF605, STAP2, SLC25A6, MTIF2, IFI16, AC093766.1, ZNF207
